Set: Ubiquitin Mediated Degradation of Phosphorylated Cdc25A
Species: Homo sapiens
Database: Harmonizome dataset Reactome Pathways 2014
Link: http://www.reactome.org/PathwayBrowser/#/R-HSA-69601
Set type: pathway

Genes (52):
ATM, CDC25A, CHEK1, CHEK2, PSMA1, PSMA2, PSMA3, PSMA4, PSMA5, PSMA6, PSMA7, PSMA8, PSMB1, PSMB10, PSMB11, PSMB2, PSMB3, PSMB4, PSMB5, PSMB6, PSMB7, PSMB8, PSMB9, PSMC1, PSMC2,
PSMC3, PSMC4, PSMC5, PSMC6, PSMD1, PSMD10, PSMD11, PSMD12, PSMD13, PSMD14, PSMD2, PSMD3, PSMD4, PSMD5, PSMD6, PSMD7, PSMD8, PSMD9, PSME1, PSME2, PSME3, PSME4, PSMF1, RPS27A, UBA52,
UBB, UBC
